Gene list: MP_INCREASED_OLIGODENDROCYTE_NUMBER
Species: Mus musculus
Database: MSigDB 2026.2.Mm, Mammalian Phenotype Ontology
Description: greater number of cells of the central nervous system that form the insulating myelin sheath of axons in the CNS
Exact source: MP:0010160

Members (10):
- Zfp365 (zinc finger protein 365)
- Gjc2 (gap junction protein, gamma 2)
- Mgat5b (mannoside acetylglucosaminyltransferase 5, isoenzyme B)
- Eif2b5 (eukaryotic translation initiation factor 2B, subunit 5 epsilon)
- Rsph9 (radial spoke head 9 homolog (Chlamydomonas))
- Akr1c14 (aldo-keto reductase family 1, member C14)
- Plp1 (proteolipid protein (myelin) 1)
- Tnfrsf21 (tumor necrosis factor receptor superfamily, member 21)
- Pten (phosphatase and tensin homolog)
- Map2k1 (mitogen-activated protein kinase kinase 1)
